# The NLRP3 inflammasome

Organism: Homo sapiens
Source: Harmonizome dataset Reactome Pathways 2014
Set type: pathway

Genes (12):
- P2RX7 (purinergic receptor P2X 7)
- TXNIP (thioredoxin interacting protein)
- NLRP3 (NLR family pyrin domain containing 3)
- PSTPIP1 (proline-serine-threonine phosphatase interacting protein 1)
- CASP1 (caspase 1)
- PANX1 (pannexin 1)
- SUGT1 (SGT1 assembly cochaperone of MIS12 kinetochore complex)
- APP (amyloid beta precursor protein)
- MEFV (MEFV innate immunity regulator, pyrin)
- HSP90AB1 (heat shock protein 90 alpha family class B member 1)
- TXN (thioredoxin)
- PYCARD (PYD and CARD domain containing)

Link: http://www.reactome.org/PathwayBrowser/#/R-HSA-844456
